GO term: p53 binding
Organism: Canis lupus familiaris
Source: Gene Ontology annotations
Aspect: molecular function
Evidence codes: IBA biological aspect of ancestor; IEA electronic annotation
Binding to one of the p53 family of proteins.
Identifier: GO:0002039
Parent terms: is a protein binding

Genes annotated directly (2):
- TAF3 (TATA-box binding protein associated factor 3): enables, IBA; IEA
- TP53BP2 (tumor protein p53 binding protein 2): enables, IEA; IBA

Genes annotated directly: enables, IEA (47):
CREBBP, TRIM24, NOP53, GSK3B, NTRK3, ANKRD1, DAXX, DUSP26, AXIN1, PPP1R13B, EP300, HIF1A, SIRT1, RFWD3, GATA1, SETD7, PRMT5, EHMT1, CHD8, KDM1A, STK11, NUAK1, TP53BP1, RNF20, MAPKAPK5,
PLK3, TEP1, MSX1, BRCA1, TP63, PTTG1IP, HTT, TP53RK, EHMT2, KDM8, HDAC1, SMYD2, SMARCB1, RNF125, MDM2, CDKN2AIP, USP10, BLM, DAZAP2, CDK5, POU4F2, TRIM29
